Organism: Homo sapiens
Source: ChEA3 tissue library, upper GI
Content: genes co-expressed with the factor in samples of this tissue

Co-expressed genes (300):
ETF1 BCL2L1 IQGAP1 FKBP8 RIOK3 PLEKHF1 NDEL1 NCOA4 SLC2A1 S100A14 EHBP1L1 ELL2 PPP6R1 PCGF5 PAWR ACTN4 USP32 PTK2B TACSTD2 DCAF12 RP11-486B10.4 R3HDM4 CCDC71 PLEKHA7 TJP1
SBNO2 ANXA2 STAT6 SLC1A5 LMNA NIBAN2 THBD KDM7A MINK1 CRYBG1 SERPINB5 LAD1 SLK ADIPOR1 GCOM1 NET1 PIM1 CAST PPP1R13L CTSV WDR26 KIF1C EPHA2 MCL1 PLEK2
SEMA4B HK1 RP11-514P8.6 CLIP1 SLC25A37 SAMD9 PERP TP53TG5 DSP TRIM29 OSBPL2 PLEC MAVS CHMP4BP1 SFN PPAN-P2RY11 AHSP BLVRB IL18R1 IL1R2 GMPR MAP3K6 EIF4G1 BMAL2 GNA15
IGLV5-52 SDC1 ARHGAP23 SACK1D ATP2A2 TFRC MID2 DUOXA1 ESRP1 ALAS2 BHLHE40 RAB25 SSR4P1 CLUH S100A2 HK2 OSBP2 HBM TICAM1 CORO6 POLR2A S100A16 WNK1 DIAPH1 PLEKHN1
RP11-958N24.1 GBP2 GPR75 PKP1 GYPA HBQ1 FUT3 SLC25A39 JUP OAZ1 TTLL12 MIGA2 CLIP4 TENT5C ALDOA NMU EVPL LYL1 SACK1H BPGM PPL TBC1D2 AHNAK2 GPR87 TEKTIP1
PKP3 AQP3 NUP98 EPS8L2 FBXW5 RRS1 MIMS2 RAPGEFL1 ANO8 ARRDC2 MTSS2 IGFBP6 BSG PFKP DOCK9 TSSK5P SQOR MAP2K3 SVIL LONRF1 ESYT2 ANXA8 NECTIN4 RP11-635N19.2 GIPC1
ARG1 CAB39 EPB42 TMCC2 EYA2 LGALS3 FECH ADGRF4 FKBP5 DSC2 KMT5A ACTR3 PSME4 ASCC2 KLF5 CTNND1 KRT19 GALNT14 TFAP2C RP11-598D12.4 CMPK1 DSC3 NECTIN1 YOD1 FGFBP1
GJB3 CR1L GRB7 CLDN4 EHF RP11-32B5.1 TAX1BP1 ARL4A FLOT2 MFN2 LRP10 CAPN1 RP13-39P12.2 PLCB3 PLXNB1 TMEM129 SLC49A4 YBX1 HSFX1 MICALL1 NOD2 MPP1 CEACAM6 HSPB8 SLC4A1
STK40 ANXA1 TMEM259 AC005682.6 AHNAK GRHL3 NACC1 MAPRE1 SLC38A1 ZNF746 MROH6 TPM3 MAFK ESRP2 SPINT1 TENT5B MTA2 TOP1MT PYGB ESPL1 FAM53A CPEB4 MFSD6 CNOT12 HSPA9
DDX3Y PABPC1 STK17A COBLL1 S100A3 TAP2 EOGT SYPL1 PHOSPHO1 REEP4 STRN RP3-468K18.6 PKDREJ CTD-2010I16.1 UBAC1 IL36R ILRUN RANGAP1 SERPINB13 DDX5 GSPT1 RP11-73M18.2 ANXA11 EIF3C MYBBP1A
PARP10 CYP4B1 CEP170B PPAN SCRIB TWF1 HEMGN KLK4 UGT1A4 RHAG GSN GLUL DSTN ZBTB47 NLRX1 HBBP1 IRX4 GRHL1 SRCAP MUC4 EEF2 DNASE1L1 DAG1 RPS6KA4 GPNMB
EPS8L1 GTPBP1 PRPS1P2 DOCK5 RP11-504G3.4 TGFA SPAG1 RNF169 DSG3 ITCH RPUSD1 CD44 LIMK2 HSF4 FLNA LRRK1 CCNDBP1 PROM2 GYPB GBP6 GSR NHSL3 SENP3 AP2B1 ANXA2P2

Transcription factor: YBX3 (Y-box binding protein 3)
